# extrinsic component of cytoplasmic side of plasma membrane

Organism: Homo sapiens
Source: Harmonizome dataset COMPARTMENTS Text-mining Protein Localization Evidence Scores
Set type: cellular component
Association: protein-cellular component associations from automated text-mining of biomedical literature
Measurement: association by text-mining

The component of a plasma membrane consisting of gene products and protein complexes that are loosely bound to its cytoplasmic surface, but not integrated into the hydrophobic region. (Gene Ontology, GO_0031234)

Genes (355):
SUCLG2 GNAQ ADCY2 RGS4 RGS2 GNB3 HBG2 RGS3 RHO RGS16 RGS14 RGS8 ARHGEF1 RGS12 PDC RIC8A RGS5 GNAS GNB5 RGS7 RGS6 RGS1 GRK2 PLEK ARHGEF12
PLCB2 RGS19 GPSM1 GNGT2 AKT1 GNAI2 GNA11 ADRB2 RAC2 ARRB1 PDCL MCF2 RGS11 CDC42 RGS10 FNDC1 RGS18 RIC8B ARHGEF25 GNG2 PIK3CG GPSM3 MBTPS1 RGS20 GNA15
SRC GNGT1 GNAZ RASD1 CCDC88A GPR176 KCNJ3 ZHX2 RACK1 S1PR2 HRAS RASD2 GNA13 RGS17 GNAT2 NGB RASA1 RAP2B TMTC1 S1PR1 F2R RAC3 RAC1 NUCB1 FZD2
PLEKHG2 GNA12 LRPAP1 GNG5 ARRB2 LGR4 RGS9 GNB4 NME2 GNAT1 PLCB1 S1PR4 RAB1B SRF SAR1A JUN SUCLG1 PIK3CB WDR26 ARF3 CHRM2 ADRA2A EDN1 C5AR1 GNB1
GNAO1 PTH CHRM1 PREX2 CALM2 CALM3 CALM1 KNG1 GNG3 KCTD12 CDKN2A LGR6 GNRHR CGB1 CCDC88C ITCH PRB1 SMO GPR68 KCNJ12 BTK AGTR1 PLEKHA6 LPAR2 NME3
FZD1 GRB2 GNAI3 NME4 RRAS2 ITK GNG10 FRMPD1 PLCH1 PLCB3 CCR8 CD47 INS DNAJC14 CXCL12 FYN PLD2 MAPK8 FPR1 ARF1 CAV1 KCNJ5 S1PR5 AKAP13 TRIM47
CGA AKAP10 KCNH3 GNA14 REM1 HERC1 RGS22 GNAT3 RAP1B NME1-NME2 LGR5 CYTH2 PAQR9 PIK3CA TTC1 FLOT1 NPS ADCY10 PLCG1 MGAM DVL1 FOS RSPO1 CLK2 NMB
ARHGAP1 S1PR3 GSTA3 GSTA2 GSTA4 CHRM3 GSTA1 LYN TXK RAP2A ARF6 PTH1R PIK3R6 EDNRA TULP2 CASR PAFAH1B3 OPRM1 PLCB4 CCL13 RAP1A SCTR PRKD1 CSK ACKR5
GPR4 EYA2 SAG CDC123 NME1 GNG11 PLD1 EGFR GRP TAS1R1 OR51E2 WNT3A IGF1 PLA2G1B PKD1 PAQR6 CXCR2 OPN5 HADHA DRD2 TBXA2R CXCR5 RASGRF1 CCR5 GIPC2
INSR PHPT1 SCGB2A2 CHRNG FZD6 PAK1 GIPC1 LCK UBXN11 SPHK1 RHEBL1 CCL1 GRK1 RARRES2 GNAI1 CAV3 E2F8 PTK2B TRPM1 BMX RAB8A DVL3 AXIN1 PTGER1 KCNN4
ADCYAP1 GPR6 RAB1A CAPRIN2 PDE3B NDUFB11 F2RL1 PGA3 PGA4 PTHLH SYK PAGE5 OXTR PTGS2 NMBR NGF TNK2 CNR1 PDGFRB GRM5 ARHGEF3 TRAF3 MICOS13 ICMT TAC1
CXCL8 PIK3CD HNF4A MYL2 STMN2 KLHL2 DECR1 PCLAF KSR1 TAS1R3 BCL2L11 NOL3 RAB3A PTGER3 CACNA1B PPP1R9B GLP2R KCNJ14 PTGIR GABBR1 GLI1 CXCR1 PAQR3 LIPI CCR1
RAP1GAP CCR3 HADHB RND1 NF1 RBPJL ADCY5 ADGRG6 SYNE1 CFTR MAPK3 RPS6KB1 GPSM2 PTGER4 CETN1 MIR27B PLCH2 CCK VNN2 TULP3 LTB4R IRS1 PAK4 KLRB1 WNT9B
CSF1 ATF6B OPRL1 CREB1 FPR3 OPN4 STAT3 PROKR2 RAPGEF3 TSHR LCP1 ZP3 YES1 GRPR RPS6 NME7 RAB3B PSMC6 CXCL11 DDI1 TMED2 LCMT1 MAP2K1 ATN1 GLP1R
SST CAV2 ADCY6 SEMA3D ARHGEF18
